Bulbo-spinal atrophy X-linked
Homo sapiens, Enrichr library Rare Diseases AutoRIF ARCHS4 Predictions

Set type: genes associated with a disease
Resource: https://amp.pharm.mssm.edu/geneshot/

Genes (200):
PHYH MGAT4B ATP2A2 CKM CRAT ZSWIM8 RAB35 NFE2L1 DLST TAOK2 TICAM1 P4HB SERPINC1 SNTA1 ANG TJP2 NUCB1 CDC42BPB SYPL2 ZNF865 BAAT INHBC ILRUN NAPA ADIPOR2
FBXW5 SCAF1 MAT1A COX6A2 STEAP3 ARHGEF10L SMG5 TCEA3 CAPN1 GIPC1 CYP4A11 FHL3 UGT2B4 EPHX1 MFN2 XAB2 TMBIM1 HAO2 ALAS1 DPYS ASL PLEKHM2 CYP2J2 OGDH POR
NECTIN2 GAK HPR PFKFB1 SUPT6H ACO2 SEPHS2 CLUH ALDH4A1 TMEM63B SHMT1 TRIM54 PCYT2 AGXT DIO1 PTPA CPB2 AKT1 SLC22A7 OSGIN1 UGT2B7 PHRF1 ABCB4 ITIH1 SEC61A1
UPF1 SMARCD2 TRIP10 SPR CORO6 COQ8A PERM1 CFB MAOB EIF4G1 CFHR2 HSD17B6 C4A LDHD APH1A SRF STBD1 CLPTM1 SEC16A GRINA SERPINA4 AKT1S1 CENPB NOP9 GAA
ACADVL OPTN DVL1 F9 MAPKAPK2 TBC1D9B USP19 SYNPO SUCLG2 PON1 SEC16B HPX PPP1R3C LSR C6 MTARC2 HAO1 GOT1 RAB5C PACSIN3 TOM1 ERF ANGPTL3 AGPAT3 ARG1
C10orf71 ITIH4 HJV RAB1B SQSTM1 CLTB TMOD4 HDLBP KNG1 SAA4 AADAC PCK2 ACSM5 APOC1 APOC4-APOC2 GYS1 TFE3 CYP2E1 VTN RXRA ADH1A SLCO1B1 CYP2C9 AKR1C4 CERS2
ESRRA NAGLU MB GUCD1 TPCN1 TCAP C4B FYCO1 ORM2 SLC22A1 C8B GNB2 GAMT KIF1C GPT GPD1L ANAPC2 SLC4A2 OTC ZDHHC5 SGCG SURF4 RP5-966M1.6 RP4-608O15.3 PLG
C1S CMBL GLYCTK C8A AOX1 FOXO4 PGM1 PAH ADRM1 CYP2D6 SLC2A2 OSBP CHMP4B FURIN PRKACA ITPKC PC GYS2 GJB1 DCAF6 KLHL21 UGT1A4 SHISA4 SDF4 FLII
